phosphatidylserine flippase activity
Mus musculus, Gene Ontology annotations

Catalysis of the movement of phosphatidylserine from the exoplasmic to the cytosolic leaflet of a membrane, using energy from the hydrolysis of ATP.

Identifier: GO:0140346
Synonyms: phosphatidylserine flippase activity (exoplasmic to cytosolic leaflet)
Parent terms: is a aminophospholipid flippase activity; is a glycerophospholipid flippase activity
Aspect: molecular function
Evidence codes: IEA electronic annotation; IMP mutant phenotype; ISO sequence orthology; ISS sequence or structural similarity

Genes annotated directly (5):
- Atp11a (ATPase, class VI, type 11A): enables, ISO
- Atp11c (ATPase, class VI, type 11C): enables, ISO
- Atp8a1 (ATPase phospholipid transporting 8A1): enables, IMP PMID:20224745; ISS; IEA; ISO
- Atp8a2 (ATPase, aminophospholipid transporter-like, class I, type 8A, member 2): enables, ISS
- Atp8b1 (ATPase, class I, type 8B, member 1): enables, ISS; ISO
